microRNA set: KHDRBS2
Species: Homo sapiens
Database: miEAA, NPInter mature

microRNAs (74):
hsa-miR-744-3p hsa-miR-132-3p hsa-miR-302d-3p hsa-miR-26b-3p hsa-miR-4274 hsa-miR-1284 hsa-miR-542-3p hsa-miR-511-5p hsa-miR-204-5p hsa-miR-3162-5p hsa-miR-431-3p hsa-miR-591 hsa-miR-211-5p hsa-miR-3169 hsa-miR-4263 hsa-miR-411-3p hsa-miR-96-3p hsa-miR-582-3p hsa-miR-944 hsa-miR-145-3p hsa-miR-299-3p hsa-miR-433-3p hsa-miR-1270 hsa-miR-493-3p hsa-miR-194-5p
hsa-miR-579-3p hsa-miR-3192-5p hsa-miR-587 hsa-miR-3143 hsa-miR-561-3p hsa-miR-30b-3p hsa-miR-4328 hsa-miR-335-3p hsa-miR-140-3p hsa-miR-664a-3p hsa-miR-586 hsa-miR-620 hsa-miR-607 hsa-miR-212-3p hsa-miR-219a-2-3p hsa-miR-1206 hsa-miR-802 hsa-miR-491-3p hsa-miR-885-3p hsa-miR-4261 hsa-miR-26a-2-3p hsa-miR-605-5p hsa-miR-576-3p hsa-miR-548c-3p hsa-miR-26a-1-3p
hsa-miR-495-3p hsa-miR-633 hsa-miR-302c-3p hsa-miR-323a-3p hsa-miR-126-3p hsa-miR-142-3p hsa-miR-136-3p hsa-miR-3163 hsa-miR-302b-3p hsa-miR-32-3p hsa-miR-548d-3p hsa-miR-30c-1-3p hsa-miR-380-3p hsa-miR-630 hsa-miR-578 hsa-miR-101-3p hsa-miR-30c-2-3p hsa-miR-452-3p hsa-miR-379-3p hsa-miR-4255 hsa-miR-656-3p hsa-miR-494-3p hsa-miR-1468-5p hsa-miR-3117-3p
